Organism: Homo sapiens
Source: UniBind robust binding sites (part 4 of 10)
Method: ChIP-seq peaks with a well-placed motif match, within 1000 bases of a transcription start site; from most of the collection's experiments

Genes with a site, most supported first, continued:
ORAI1, RHOF, LINC01089, SETD1B, CFAP251, LOC128125816, ENSG00000289831, ZCCHC8, AC127002.2, OGFOD2, ENSG00000256028, KMT5A, AC068790.4, AC068790.9, ENSG00000279121, ENSG00000279334, ENSG00000279087, LOC124903045, THRIL, AACS, ENSG00000256125, AC006065.3, LINC02824, AC006065.4, ENSG00000288523,
LINC02393, ENSG00000265061, AC135388.1, ENSG00000256906, ENSG00000279650, ADGRD1, ENSG00000279940, ENSG00000280002, ENSG00000279128, ENSG00000256810, ENSG00000279455, AC117500.3, RNA5SP378, AC131009.2, ENSG00000279640, AC138466.3, LINC02361, ENSG00000279480, ENSG00000256943, AC148477.4, ENSG00000279704, AC079031.1, FBRSL1, ENSG00000280287, MIR6763,
LRCOL1, ZNF26, ZNF84, ZNF84-DT, ZNF140, EIF3FP2, ENSG00000284679, ENSG00000235500, ENSG00000226057, ENSG00000234894, ENSG00000278337, PSPC1P1, ENSG00000236834, ANKRD26P3, ENSG00000223625, ENSG00000232894, MPHOSPH8, PSPC1, ENSG00000279951, ENSG00000260131, GJB6, MIR4499, EEF1AKMT1, LOC101928764, LINC00539,
RNA5SP25, ENSG00000289217, RPLP1P13, C1QTNF9B, ENSG00000290660, SPATA13, MIR2276, ENSG00000285228, ATP12A, LSP1P1, LINC00463, ELOBP1, RNY1P3, SHISA2, LINC00415, ENSG00000223782, AL160035.1, ENSG00000232162, USP12, ENSG00000230641, ENSG00000275294, RNU6-70P, GTF3A, PAN3, ENSG00000261485,
LINC00297, AL353648.1, ENSG00000213411, ENSG00000232489, USPL1, ENSG00000237879, ANKRD26P4, ENSG00000237637, PDS5B, AL138820.1, ENSG00000230300, AL138999.1, ENSG00000285621, AL161891.1, LINC02343, MAB21L1, ENSG00000236711, ENSG00000225221, FOXO1, ENSG00000211491, WBP4, ENSG00000231404, OR7E155P, LOC105370174, RPS28P8,
ENSG00000237263, ENSG00000139656, ENSG00000230731, ENSG00000277831, TSC22D1, SNORA31B, SNORA31, AL138963.4, TPT1, ENSG00000170919, ENSG00000214455, SLC25A30, ENSG00000251015, COG3, ENSG00000237876, ZC3H13, CPB2-AS1, LINC01198, ESD, RB1-DT, LPAR6, ENSG00000287599, LINC00462, SPRYD7, GUCY1B2,
MIR5693, ENSG00000217576, ENSG00000250299, ENSG00000273784, OLFM4, ENSG00000237092, LINC00458, RAC1P8, LOC124903236, ENSG00000214269, RPL37P21, ENSG00000224640, AL353660.1, LMO7-AS1, ENSG00000287018, MYCBP2, LOC127898562, ENSG00000225579, OBI1-AS1, POU4F1, CCT5P2, ENSG00000237099, ENSG00000288038, ENSG00000228074, ENSG00000228473,
AL360267.1, ENSG00000232204, LINC00560, ENSG00000283130, ENSG00000234660, ENSG00000225530, RNU6-75P, LINC00379, DNAJC3, DNAJC3-DT, AL353581.1, ENSG00000233124, RPL7AP61, AL356580.1, IPO5, AL161896.1, ENSG00000271437, ENSG00000233549, RN7SL60P, ENSG00000229918, ENSG00000275919, ENSG00000260992, RN7SKP9, ENSG00000218502, CCR12P,
ENSG00000285448, ENSG00000280734, ENSG00000234168, ASNSP3, GGACT, NALCN, LOC107984588, AL359745.1, ARGLU1, ENSG00000272274, COL4A2-AS2, NAXD, AL442128.2, TEX29, SPACA7, TUBGCP3, ATP11A, ENSG00000274922, ATP11A-AS1, AL356740.1, F7, F10, PROZ, MIR8075, LDHBP1,
AL136221.1, RNU1-16P, ATP4B, GRK1, LINC00454, LINC00452, MIR4502, AL160396.2, ENSG00000226158, ENSG00000257558, OR11G1P, ENSG00000258806, TEP1, ENSG00000259162, ENSG00000291038, AL355075.3, ANG, RNASE4, RNASE6, HNRNPC, RPGRIP1, SALL2, RPL4P1, ENSG00000258482, TRAV35,
TRAV38-1, TRAJ51, TRAC, OR6J1, OR6E1P, SLC7A7, MRPL52, LRP10, AJUBA, ENSG00000280129, RNF212B, RNU6-1046P, BCL2L2, PPP1R3E, CMTM5, ENSG00000289973, ZFHX2, THTPA, ENSG00000258887, DHRS4L2, DHRS4L1, CPNE6, DCAF11, PSME1, IRF9,
ENSG00000289757, IPO4, AL136295.17, MDP1, ENSG00000260669, LTB4R2, CTSG, AL139023.1, AL133372.2, RPL12P5, ENSG00000258886, AP4S1, STRN3, DTD2, ENSG00000203546, ENSG00000258474, RNU6-7, AL161665.2, EGLN3, RPL23AP8, ENSG00000151327, PPP2R3C, ENSG00000258790, RPL7AP3, AL133163.2,
NFKBIA, KRT18P6, LINC00609, SFTA3, PAX9, SEC23A, ENSG00000258591, MIA2, ENSG00000258406, ENSG00000258387, DORIP1, ENSG00000258633, PRPF39, PRPF39-DT, FKBP3, LOC100422641, RN7SL2, AL627171.1, ENSG00000282885, RN7SKP193, CDKL1, AL359397.1, MAP4K5, ATL1, LINC00640,
NID2, GPR137C, STYX, AL139317.3, GNPNAT1, GNPNAT1-DT, ENSG00000258802, CDKN3, GMFB, ENSG00000285774, FDPSP3, SOCS4, WDHD1, ENSG00000258592, ENSG00000258519, JKAMP, L3HYPDH, TRMT5, SLC38A6, PRKCH, HIF1A, ENSG00000258777, HIF1A-AS3, AL390816.1, ENSG00000259093,
AL049871.1, WDR89, LOC105370532, SGPP1, ENSG00000234911, AKAP5, PPP1R36, AL049869.2, ENSG00000259010, MAX-AS1, RNU2-14P, RPL21P8, AL391261.4, GARIN2, PALS1, ATP6V1D, EIF2S1, TMEM229B, RNA5SP386, ENSG00000258466, ZFYVE26, RN7SL108P, ENSG00000258623, ZFP36L1, ACTN1,
ENSG00000289180, AL359317.1, PLEKHD1, AL157996.2, SUSD6, AL133445.2, ENSG00000259033, MAP3K9, MAP3K9-DT, SNORD56B, RN7SL683P, ZFYVE1, RN7SL586P, ENSG00000258944, ENSG00000133961, RIOX1, ENSG00000258524, NDUFB8P1, AC005480.1, COQ6, FAM161B, LIN52, SYNDIG1L, MIR4709, EIF2B2,
ACYP1, ZC2HC1C, TMED10, AL691403.2, AF111167.1, ENSG00000289340, ENSG00000258740, FOS, ENSG00000289844, ENSG00000259319, ENSG00000289918, RNA5SP387, ENSG00000280494, ENSG00000258876, TGFB3, GPATCH2L, AC016526.4, AC016526.2, ESRRB, ENSG00000258402, LRRC74A, LINC01629, AC007686.3, ENSG00000289347, ENSG00000201384,
AHSA1, ISM2, ENSG00000258668, ADCK1, AF099810.1, SNORA79, ENSG00000242163, LINC02328, EML5, TTC8, CAP2P1, RN7SKP107, AL137230.1, LINC02317, SLC24A4, GOLGA5, ITPK1-AS1, ITPK1, FAM181A-AS1, FAM181A, CCDC197, SERPINA11, SERPINA12, RPSAP4, ENSG00000258615,
LINC02318, AL355102.1, BDKRB1, ENSG00000258793, AK7, ENSG00000259059, LOC105370645, ENSG00000223299, AL049833.1, LINC02304, LOC105370654, ENSG00000258511, AL110504.1, EVL, YY1, SLC25A47, ENSG00000258666, BEGAIN, AL163974.1, LINC00523, MEG3, AL117190.2, MIR381, MIR487B, ENSG00000223403,
AL049836.2, DIO3OS, AL118558.3, ENSG00000289482, ENSG00000258959, HSP90AA1, WDR20, MOK, MIR4309, ENSG00000289862, RCOR1, ENSG00000259515, EXOC3L4, TNFAIP2, ENSG00000289917, HMGB3P26, RNU7-160P, RNU4-68P, AL512357.2, TMEM179, AL583722.4, SIVA1, AL583722.2, AKT1, ZBTB42,
AL583810.2, CEP170B, CLBA1, BTBD6, AL928654.2, CRIP2, ENSG00000230157, MIR8071-1, IGHG4, IGHG2, ENSG00000253364, ENSG00000253755, IGHD3-22, ENSG00000254279, IGHV3-13, IGHV3-21, IGHV3-23, IGHVIII-26-1, IGHV7-27, IGHV3-32, IGHVII-33-1, IGHV7-34-1, IGHV3-37, IGHVIII-38-1, ENSG00000228757,
IGHV1-46, IGHV7-56, IGHV3-57, IGHV1-58, IGHV3-60, IGHV3-62, IGHVII-62-1, IGHV3-64, IGHV3-66, IGHVIII-67-3, IGHV3-73, IGHVIII-76-1, IGHV5-78, MIR5195, IGHVII-78-1, ENSG00000258628, CHEK2P2, AC026495.2, AC026495.1, AC023310.4, ENSG00000290326, MIR1268A, RN7SL495P, LOC283683, ENSG00000277755,
CYFIP1, MIR4508, SNORD107, SNORD116-11, SNORD116-12, ENSG00000224078, SNORD116-18, SNORD115-1, ENSG00000270814, SNORD115-7, SNORD115-15, SNORD115-23, SNORD115-28, SNORD115-29, SNORD115-31, MIR4715, LINC02346, AC104002.3, ENSG00000260159, RN7SL469P, FAN1, LINC02352, CHRNA7, ENSG00000223509, LINC02256,
ENSG00000259686, LOC105370759, DPH6, DPH6-DT, LOC124903595, MIR8063, TSLIG3B, AC116158.1, FSIP1, LOC105370941, BMF, PAK6-AS1, AC020658.5, PLCB2, RPLP0P10, AC020658.2, PHGR1, KNSTRN, IVD, KNL1, RHOV, ENSG00000274798, VPS18, CYCSP2, EXD1,
AC087721.1, TYRO3, ENSG00000259838, MGA, PLA2G4B, LOC105370792, SPTBN5, PLA2G4D, ZNF106, SNAP23, AC090510.2, ENSG00000246283, AC090510.4, TP53BP1, RNU6-554P, RNU6-353P, ELL3, MFAP1, WDR76, PATL2, TRIM69, RNU6-966P, DUOXA2, DUOX2, DUOX1,
AC025580.3, AFG2B, MIR147B, ENSG00000259354, BLOC1S6, ENSG00000260170, ENSG00000259221, ENSG00000287439, FBN1, FBN1-DT, AC084757.4, RN7SL577P, AC013452.2, GALK2, ATP8B4-AS1, AC020891.1, ENSG00000259241, LYSMD2, ENSG00000259632, MYO5C, ENSG00000287500, LOC107983981, RAB27A, AC018926.2, PRTG,
ENSG00000259369, RFX7, MNS1, SNORD13D, ENSG00000260870, AC025271.4, POLR2M, ENSG00000259477, ALDH1A2, ENSG00000278513, MINDY2, MINDY2-DT, RPL21P14, RNF111, AC092757.2, MYO1E, FAM81A, AC092079.2, RORA, AC009560.1, ENSG00000286457, AC009560.4, AC107905.1, LOC107984784, ENSG00000291020,
ENSG00000166104, ENSG00000260375, ENSG00000291227, MIR8067, MIR6085, TLN2, ENSG00000259370, APH1B, AC007950.2, USP3-AS1, CSNK1G1, AC091231.1, ANKDD1A, SLC51B, PDCD7, CLPX, ENSG00000279268, PARP16, DPP8, ENSG00000289992, MIR4512, SNAPC5, SNORD18C, AC013564.1, SMASR,
ENSG00000259347, SMAD3, MAP2K5, ENSG00000260109, CORO2B, ENSG00000289998, GLCE, PAQR5, AC027237.4, RPLP1, U3, AC026583.1, UACA, RPL17P39, RNA5SP399, SENP8, PARP6, CELF6, ENSG00000271072, ARIH1, ENSG00000261423, CD276, TBC1D21, ENSG00000260624, LOXL1-AS1,
LOXL1, ENSG00000287543, DNM1P33, ISLR, STRA6, CCDC33-AS1, ENSG00000277718, ENSG00000286696, ENSG00000261606, ULK3, SCAMP2, ENSG00000260104, AC105137.2, ENSG00000259931, AC105020.5, DNM1P49, UBE2Q2, PSTPIP1, HMG20A, LINGO1-AS1, LINGO1-AS2, RN7SL214P, AC104758.4, ENSG00000291296, AC104758.2,
TBC1D2B, ACSBG1, DNAJA4-DT, AC090607.4, ENSG00000259562, ENSG00000259322, ENSG00000279421, CHRNA3, ENSG00000259555, RPL18P11, ENSG00000290426, ENSG00000273512, LOC390614, MORF4L1, RPS12P25, ENSG00000259229, ARNT2-DT, ENSG00000270919, MIR5572, RNU6-380P, MIR549A, MIR4514, ENSG00000277782, STARD5, AC103858.2,
AC023034.1, LINC01583, GOLGA2P10, ENSG00000284803, TM6SF1, ENSG00000291028, ZSCAN2, AC048382.6, ENSG00000254779, LOC105370947, WDR73, ZNF592, SLC28A1, RNU6-339P, HMGB1P43, ENSG00000259317, ENSG00000259734, LINC00052, MIR1179, ENSG00000259489, ABHD2, AC013565.3, POLGARF, AC013391.2, LINC00928,
AC079075.1, MESP1, ENSG00000259441, ARPIN, ARPIN-AP3S2, ENSG00000280377, ZNF710, U7, NDUFA3P4, ENSG00000259746, AC124248.2, RN7SL363P, PRC1-AS1, ENSG00000275929, AC091544.2, ENSG00000259064, FAM174B, FTLP20, ENSG00000272888, CHD2, MIR3175, ENSG00000280304, NR2F2-AS1, ENSG00000259340, PGPEP1L,
ENSG00000259475, TTC23, ENSG00000259228, ENSG00000259257, AC084855.1, ENSG00000259356, CERS3, ENSG00000279588, AC090907.1, ENSG00000289271, LOC124903567, ENSG00000260803, POLR3K, SNRNP25, ENSG00000278995, HBA1, ENSG00000290010, HBQ1, Z69706.1, LUC7L, RGS11, PDIA2, AXIN1, PGAP6, RPL23AP5,
DECR2, AL023881.1, ENSG00000230428, CAPN15, PRR35, ENSG00000282907, WFIKKN1, METTL26, AL022341.2, STUB1, STUB1-DT, MSLN, RPUSD1, CHTF18, GNG13, AL031008.1, AC009041.1, ENSG00000260702, AC120498.10, TPSG1, TPSB2, TPSAB1, TPSD1, AC120498.2, PRSS29P,
ENSG00000260991, TPSP2, UBE2I, UQCC4, CCDC154, AL031600.3, AL031600.2, ENSG00000219027, TMEM204, IFT140, LOC105371046, NME3, IGFALS, HAGH, FAHD1, LINC02124, RNF151, GFER, AC005606.2, SYNGR3, TSC2, MIR1225, PKD1-AS1, AC009065.6, SNORD60,
SNHG19, ENSG00000281010, TRAF7, MLST8, AC009065.7, MIR3677, ABCA3, ABCA17P, AC106820.4, AMDHD2, CEMP1, PDPK1, SRRM2, ELOB, AC092117.1, PRSS22, AC003965.2, LOC101929566, KREMEN2, PAQR4, GREP1, AC004233.2, LOC124900372, IL32, ZSCAN10,
LOC124903629, ZNF205, ZNF213-AS1, ENSG00000228146, OR1F2P, ZNF200, MEFV, ZNF75A, ENSG00000262316, ZNF174, ZSCAN32, MIR6126, NLRC3, AC006111.3, SRL, LINC01569, GLIS2, VASN, AC012676.3, C16orf96, ENSG00000261612, AC023830.2, UBALD1, MIR6769A, AC020663.2,
PPL, RPS3AP48, ENSG00000280000, RNU6-328P, ENSG00000279357, ABAT, LINC01177, RNA5SP403, ENSG00000261810, GRIN2A, RN7SL493P, ENSG00000285543, ENSG00000289023, ATF7IP2, AC027277.2, TEKT5, AC133065.1, DEXI, CLEC16A, AC007014.2, RMI2, SNX29, NPIPB2, AC007601.2, MIR365A,
RNU7-125P, MIR1972-1, BMERB1, ENSG00000280429, MYH11, ENSG00000241067, SPRING1P3, AC009152.1, ENSG00000259929, SYT17, TMC5, AC130456.4, GDE1, KNOP1, GPRC5B, UMOD, RNU6-944P, ZP2, ENSG00000257403, LOC646828, OTOA, PDZD9, AC009019.2, POLR3E, SCNN1G,
SCNN1B, GGA2, LINC01567, SLC5A11, LINC02175, AQP8, LINC02195, IL4R, GSG1L, TPRKBP2, AC138904.3, LOC124903670, ENSG00000271495, SULT1A2, ENSG00000288656, ENSG00000289755, ENSG00000289756, ENSG00000252461, NFATC2IP, NFATC2IP-AS1, MIR4517, AC109460.1, AC109460.4, AC009093.2, ENSG00000284685,
ENSG00000279106, CA5AP1, SPN, ZG16, TMEM219, DOC2A, LOC112694756, TBX6, YPEL3, YPEL3-DT, ENSG00000261416, ENSG00000260219, AC106782.5, ENSG00000280137, AC116348.1, ENSG00000278922, ZNF747, ENSG00000261459, RPL7L1P16, ZNF688, AC002310.2, ENSG00000288983, PHKG2, ENSG00000280211, CTF1,
CTF2P, FBXL19, FBXL19-AS1, ENSG00000279196, ZNF668, PRSS36, ENSG00000263343, AC009088.1, ITGAM, ENSG00000289930, AC026471.3, AC074050.4, AC074050.3, ENSG00000287163, ENSG00000269622, RNA5SP406, SHCBP1, ENSG00000280376, DNAJA2, DNAJA2-DT, ENSG00000279509, LONP2, ENSG00000280131, RPL34P29, AC007610.5,
TENT4B, ADCY7, SNX20, AC007728.3, LINC02168, LINC02128, AC025810.1, LOC100288763, CHD9, ENSG00000280227, ENSG00000261056, ENSG00000279344, RPGRIP1L, FTO, AC109462.1, AC007336.2, SLC6A2, ENSG00000278928, AC007495.1, AC009102.2, MT2A, ENSG00000260549, ENSG00000291105, MT1E, MT1JP,
MT1G, HERPUD1, AC012181.2, AC012181.1, CPNE2, ENSG00000279019, ENSG00000260345, DOK4, AC018552.3, AC018552.2, ENSG00000288753, CFAP20, ENSG00000260927, CSNK2A2, AC009107.1, RNU6-269P, ENSG00000260186, RNU6-103P, LOC101927605, ENSG00000278499, ENSG00000246898, CMTM2, CMTM4, CES3, CES4A,
RN7SL543P, EXOC3L1, ENSG00000280163, HSD11B2, AC009061.1, AGRP, AC027682.3, AC027682.2, TSNAXIP1, RANBP10, THAP11, ENSG00000262141, PLA2G15, ENSG00000279693, AC099521.3, ENSG00000241334, AC126773.3, LOC124903808, CDH1, HAS3, SNTB2, TMED6, ENSG00000259900, TERF2, NQO1-AS1,
NOB1, MIR140, AC012184.1, ENSG00000221514, IL34, ENSG00000279412, VAC14-AS1, ZNF19, TAT-AS1, HPR, AC004943.1, ZFHX3, LOHAN2, ENSG00000279420, ENSG00000239763, PCHILR, AC009120.2, ZFP1, CTRB2, LOC124900382, CHST6, TMEM231, AC025287.2, AC025287.3, KARS1,
ENSG00000166848, CNTNAP4, AC009139.1, ADAMTS18, AC025284.1, AC092134.1, ENSG00000261776, ENSG00000260479, AC092130.1, ENSG00000259867, CDYL2, ENSG00000260213, RNU6-1191P, BCO1, MIR4720, ENSG00000279021, CMIP, ENSG00000279681, ENSG00000279294, ENSG00000279841, AC092142.2, SDR42E1, NECAB2, SLC38A8, AC010551.3,
RNA5SP433, WFDC1, AC010551.1, AC025280.3, ZDHHC7, MIR5093, RN7SL381P, CLMB, AC018695.4, LOC101928557, LOC100422319, ENSG00000289932, MIR6774, ENSG00000269667, ENSG00000279604, AC009108.3, RPL7AP63, AC009154.1, AC130467.1, ENSG00000280419, AC010531.7, NR3C1P1, AC105429.1, SLC7A5-AS1, ENSG00000260443,
AC134312.3, AC134312.4, ZNF469, MIR5189, CYBA, AC138028.6, CDT1, AC009113.2, ANKRD11-AS3, RNU6-430P, ANKRD11-DT, CDK10, LINC02166, VPS9D1, FANCA, ENSG00000267048, MC1R, CENPBD1P, URAHP, PRDM7, TUBB8P7, ENSG00000290739, ENSG00000262920, VPS53, TLCD3A,
NXN, ENSG00000235361, PITPNA, MIR22, WDR81, MIR22HG, SERPINF1, AC099684.3, HIC1, ENSG00000272911, MIR6776, MIR1253, hsa-mir-1253, ENSG00000261848, OR1E2, TRPV1, RPL21P125, P2RX5, P2RX5-TAX1BP3, HASPIN, CAMKK1, AC087292.1, RN7SL774P, AC127521.1, AC118754.2,
SMTNL2, PELP1, PELP1-DT, ARRB2, TM4SF5, PLD2, MINK1, RNF167, SLC25A11, SLC52A1, USP6, ZNF594, ZNF594-DT, SCIMP, AC087500.2, C1QBP, DERL2, MIS12, ENSG00000262818, TXNDC17, KIAA0753, LOC122526780, MED31, C17orf100, XAF1,
RNASEK-C17orf49, RNASEK, BACC1, ENSG00000289977, ACADVL, ELP5, CTDNEP1, CLDN7, ENSG00000262302, SLC2A4, YBX2, AC026954.3, SAT2, KDM6B, CNTROB, ALOX12B, MIR4314, ENSG00000271002, AURKB, CTC1, MFSD6L, AC087501.3, USP43, AC118755.2, GLP2R,
GSG1L2, MYH3, AC015908.3, TMEM238L, CDRT15, AC005703.4, CDRT4, LOC105371559, ENSG00000227255, AC005324.2, ENSG00000265401, TRPV2, AC127540.1, ENSG00000235554, CCDC144A, ENSG00000266302, ENSG00000290980, ENSG00000265853, ENSG00000128438, ENSG00000290698, LINC02090, AC104024.3, RN7SL775P, FLCN, ENSG00000264187,
ACTG1P24, ENSG00000290056, LOC644909, AC020558.6, ENSG00000230273, MYO15A, ENSG00000279428, SHMT1, EVPLL, AL353997.2, ENSG00000267441, ENSG00000273018, TBC1D28, FOXO3B, ZNF286B, TVP23B, PRPSAP2, ENSG00000289213, EPN2, MIR1180, AC004448.5, RNF112, ENSG00000283675, AC025627.1, ALDH3A2,
AC115989.1, ENSG00000262681, AC005722.4, ALDH3A1, ENSG00000230607, AC005730.3, CDRT15L2, LOC105371580, ENSG00000233098, SPECC1P2, AC107926.1, ENSG00000263729, TMEM11, TMEM11-DT, KCNJ12, AC068418.1, AC233702.5, AC233702.7, ENSG00000274748, RPL34P31, WSB1, MIR4522, TBC1D3P5, AC069366.2, ENSG00000290973,
NOS2P1, ENSG00000265041, ENSG00000266771, CPDP1, ENSG00000263604, NOS2, NLK, LOC112267992, ENSG00000265060, LOC105371712, PPY2P, AC061975.4, SEBOX, VTN, SLC46A1, FOXN1, ENSG00000265168, AC005726.2, BLTP2, RPL23A, SNORD42B, DHRS13, AC024619.2, PIPOX, ENSG00000239256,
AC068025.2, ABHD15, AC104564.3, CORO6, ENSG00000263370, BLMH, GOSR1, LOC101927093, AC005562.1, ENSG00000290928, AC127024.2, AC127024.4, ADAP2, DPRXP4, ENSG00000290858, ENSG00000265798, MIR4733, ENSG00000126861, RN7SL45P, ENSG00000278977, RNU6ATAC7P, MIR365BHG, MIR4725, MIR365B, ENSG00000280033,
ENSG00000265794, ENSG00000263749, AC005899.6, PSMD11, CDK5R1, AC024614.4, AC024610.2, TLK2P1, CCL7, AC022916.4, SLFN11, ENSG00000267648, AP2B1, PGBDF, MMP28, TAF15, AC015849.2, CCL5-AS1, HEATR9, RDM1, LYZL6, CCL3, RN7SL301P, AC243829.1, DHRS11,
DUSP14, NPEPPSP1, LOC101929494, RNU6-866P, RPL23, SNORA21, RDM1P5, RPL19, FBXL20, RNU6-233P, PGAP3, MIEN1, ENSG00000226117, IKZF3, MIR6884, SNORD124, ENSG00000278918, LOC100421674, TOP2A, TNS4, ENSG00000279775, SMARCE1, AC073508.3, ENSG00000264488, KRTAP3-3,
KRTAP3-2, KRTAP3-4P, KRTAP3-1, KRTAP1-4, KRTAP2-2, KRTAP2-3, ENSG00000251439, KRTAP9-6, ENSG00000229351, KRTAP9-10P, ENSG00000236473, KRT13, MIR6510, KRT16, FKBP10, DHX58, HCRT, GHDC, CAVIN1, COASY, AC100793.4, RAMP2-AS1, AOC2, AOC4P, IFI35,
NBR1, ENSG00000267002, LOC124904138, ENSG00000261514, PPY, PYY, HROB, TMUB2, SLC4A1, AC003043.2, RUNDC3A, GRN, ENSG00000267634, ITGA2B, RPL6P26, ADAM11, GJC1, HIGD1B, MIR6784, HEXIM2, ENSG00000224505, MIR4315-1, PLEKHM1, LINC02210, KANSL1,
KANSL1-AS1, ENSG00000261575, ENSG00000291018, RPS2P47, AC002558.2, ENSG00000263293, PRR15L, NFE2L1, NFE2L1-DT, SNX11, MIR1203, ENSG00000263787, SKAP1, AC036222.1, HOXB9, CALCOCO2, LOC124900395, ENSG00000248895, GIP, PHOSPHO1, FLJ40194, AC006487.2, FAM117A, TAC4, ENSG00000249176,
DLX4, ITGA3, PICART1, AC002401.1, AC015909.3, ENSG00000249406, EME1, CACNA1G, LUC7L3, ENSG00000290053, AC091062.1, AC005920.1, AC005920.3, NME2, MBTD1, AC006141.1, AC005823.2, ENSG00000263125, COX11, STXBP4, C17orf67, AC004584.1, ENSG00000280028, MRPS23, EPX,
MKS1, LOC105371841, MIR142, MIR4736, RNF43, ENSG00000290039, ENSG00000266561, RNU1-52P, ENSG00000241462, PRR11, SKA2, ENSG00000266537, ENSG00000265415, NDUFB8P2, TUBD1, RPS6KB1, DHX40P1, WFDC21P, USP32, PPM1D, RN7SL606P, RN7SL448P, NACA2, METTL2A, MRC2,
AC005821.2, ENSG00000265262, ACE3P, ENSG00000270587, ENSG00000279369, ENSG00000125695, CD79B, ICAM2, ENSG00000289957, SNORD104, SNHG25, SNORA50C, ENSG00000281311, ENSG00000265031, MIR4315-2, ENSG00000266155, ENSG00000272346, ENSG00000280299, AMZ2P1, AC037487.2, LINC02563, ENSG00000284242, ENSG00000264630, MIR634, CACNG4,
ENSG00000289877, AC005544.2, BPTF, KPNA2, AMZ2, MIR635, PRKAR1A, ENSG00000252352, KCNJ2, KCNJ2-AS1, LOC124904115, VCF1, MTNAP1, AC100786.2, AC103809.1, GPR142, CD300A, CD300LD, ENSG00000264659, FDXR, MRPL58, ENSG00000270993, SLC16A5, NT5C, ENSG00000279035,
AC011933.4, ENSG00000265342, TMEM94, CASKIN2, ITGB4, WBP2, UBALD2, QRICH2, RNU6-24P, SPHK1, CYGB, ENSG00000274051, ENSG00000267168, MFSD11, SRSF2, LINC00868, AC016168.1, AC068594.1, AC111170.2, AC021683.6, AC021683.5, LINC01973, ENSG00000267624, TMEM235, ENSG00000267676,
RN7SL454P, AC022966.2, ENSG00000267355, AC022966.1, LGALS3BP, MIR4739, LINC02078, AC116025.2, GAA, RNF213, AC124319.2, ENSG00000280248, ENDOV, RNF213-AS1, LOC101928855, AC127496.3, AC127496.4, ENSG00000280351, MIR657, MIR3065, MIR338, MIR1250, AC115099.1, AC027601.3, NDUFAF8,
ENSG00000185168, ENSG00000263154, LINC03048, MIR3186, AC139530.3, PPP1R27, ENSG00000262831, SIRT7, MAFG-AS1, PYCR1, LRRC45, ENSG00000279372, DCXR, GPS1, RFNG, DUS1L, FASN, AC129510.2, CSNK1D, ENSG00000287737, CD7, SECTM1, AC132938.1, HEXD, OGFOD3,
AC132938.6, NARF, NARF-AS2, ENSG00000266236, ENSG00000265136, MIR4525, RAB40B, ENSG00000289945, FN3KRP, ENSG00000263063, AC068014.1, AC130371.2, ENSG00000288807, TUBB8B, AP000915.1, ENSG00000266575, ENSG00000286975, NDC80, METTL4, CBX3P2, MYL12B, MYL12-AS1, RNU6-831P, DLGAP1-AS3, ZBTB14,
AP005210.2, ENSG00000266891, VAPA, AP001180.2, LINC01255, AP001109.1, MPPE1, AP001269.4, ENSG00000267292, CIDEA, AP005264.1, SEH1L, MIR4526, ENSG00000263748, AC106037.3, ABHD3, ENSG00000264289, RNA5SP451, ENSG00000212051, OSBPL1A, ENSG00000263829, LOC105372040, TTR, DSG2-AS1, SLC25A52,
MEP1B, CLUHP6, ENSG00000228835, DTNA, AC011815.2, RPL7AP67, MIR3975, MIR3929, COSMOC, MOCOS, FHOD3, TPGS2, LOC105372068, MIR4318, MIR924HG, LINC00907, ENSG00000280365, SIGLEC15, AC018931.1, ENSG00000267587, ENSG00000279354, PIAS2, KATNAL2, ZBTB7C, ENSG00000267764,
AC044840.1, C18orf32, AC100778.3, MIR1539, LINC02837, ACAA2, SCARNA17, ENSG00000252139, ENSG00000267322, SKA1, ME2, SNORA37, MBD2, POLI, ENSG00000277324, CCDC68, ENSG00000267647, ENSG00000267402, AC009271.1, AC090340.1, FECH, ATP8B1-AS1, ENSG00000239659, AC104365.3, ENSG00000224367,
AC040963.1, LMAN1, RPLP0P12, MC4R, MRPS5P4, AC100843.1, AC064801.1, ENSG00000214318, SERPINB8, LOC105372165, TMX3, LOC100418959, LINC01541, ENSG00000278902, FBXO15, CNDP1, AC015819.5, PTGR3, ENSG00000287295, ENSG00000276397, ENSG00000266844, ENSG00000279433, AC123786.3, AC087399.1, SALL3,
ENSG00000279637, ENSG00000267287, AC021594.2, TXNL4A, RBFADN, SPMAP2, AC010641.1, C2CD4C, ENSG00000267751, POLRMT, MISP, PTBP1, AZU1, R3HDM4, KISS1R, AC005391.1, AC004528.1, TMEM259, ENSG00000279753, ABCA7, ENSG00000290166, ENSG00000267736, CBARP, ENSG00000267778, ATP5F1D,
EFNA2, AC005330.1, ENSG00000248015, APC2, ENSG00000267317, PLK5, RNU6-1223P, AC005256.1, AC012615.2, REXO1, ENSG00000267125, ADAT3, CSNK1G2, AC005306.1, BTBD2, JSRP1, AC104530.1, TMPRSS9, TIMM13, MIR7108, LMNB2, ENSG00000105694, AC092068.3, ENSG00000267398, ENSG00000252408,
TEKTIP1, ENSG00000267436, ENSG00000266959, ENSG00000279590, HMG20B, AC004637.1, APBA3, MRPL54, RAX2, ENSG00000267148, SNORD37, STAP2, AC104521.1, AC011498.2, ENSG00000280239, PLIN4, SEMA6B, MYDGF, MIR7-3HG, AC005523.1, FEM1A, ENSG00000290068, TICAM1, ENSG00000267484, PLIN3,
KDM4B, PRR22, DUS3L, FUT3, FUT5, ACSBG2, ENSG00000280394, MLLT1, KHSRP, DENND1C, AC010503.1, AC010503.2, ENSG00000268742, RPL7P50, TNFSF14, C3, AC008760.2, ENSG00000268614, CAMSAP3, MCEMP1, ENSG00000269711, TRAPPC5, CLEC4GP1, AC010336.3, PRR36,
LRRC8E, RNA5SP463, TGFBR3L, CTXN1, LOC105372266, CCL25, CERS4, MYO1F, ACTL9, ZNF317, ZNF426, ZNF426-DT, ENSG00000196605, ENSG00000267741, UBL5, OLFM2, ZGLP1, QTRT1, DNM2, MIR638, MIR4748, ANGPTL8, TSPAN16, AC024575.1, ZNF653,
ENSG00000267477, ZNF627, ZNF833P, ZNF439, AC008770.3, ZNF763, ZNF136, ENSG00000248406, ZNF443, ENSG00000268870, AC008758.2, MTATP6P27, PPIAP20, AC010422.7, SNORD41, TRIR, BEST2, HOOK2, AC018761.3, MIR5684, MIR6794, RPS6P25, SYCE2, MIR5695, FARSA,
GADD45GIP1, TRMT1, AC005546.1, ENSG00000213253, NANOS3, RLN3, PALM3, PRKACA, SMIM46, AC008569.1, ENSG00000224543, GIPC1, TECR, MIR639, CLEC17A, MIR6795, ENSG00000270802, AC005776.2, AKAP8, AC005785.1, ENSG00000279716, MIR1470, CYP4F22, CYP4F3, UCA1,
CLEC4OP, CYP4F2, POLRMTP2, ENSG00000280412, ENSG00000267609, OR1AB1P, AC008894.1, ENSG00000269243, CIB3, ENSG00000280332, AC020917.2, ENSG00000279748, AC024075.3, SMIM7, ENSG00000268790, AC008737.3, AC008737.1, AC020913.3, AC020913.2, ENSG00000269095, ANKLE1, ABHD8, AC010319.4, AC010319.5, NXNL1,
COLGALT1, AC008761.2, INSL3, SLC5A5, AC005759.1, JUND, MIR3188, ENSG00000241464, AC010335.1, ENSG00000279262, ENSG00000280121, ENSG00000268983, UBA52, REX1BD, TMEM59L, RN7SL155P, CRTC1, UPF1, AC005197.1, SUGP2, ARMC6, NCAN, RNU6-1028P, ENSG00000280282, ENSG00000267629,
ENSG00000259242, LPAR2, BNIP3P10, BNIP3P47, BNIP3P15, BNIP3P18, ENSG00000267383, BNIP3P22, ENSG00000268272, ZNF626, ENSG00000269110, ZNF66, ENSG00000279404, ZNF430, ENSG00000268995, ZNF708, ENSG00000213976, ENSG00000268731, ENSG00000268117, ZNF43, ENSG00000268116, ENSG00000269505, RN7SL860P, RAD54L2P1, AC022145.1,
ENSG00000269837, AC011503.4, ENSG00000267264, AC006504.7, LOC105372348, RN7SL340P, AC007786.4, POP4, PLEKHF1, C19orf12, ENSG00000278895, PPIAP58, AC020897.1, AC074139.1, SNORA68B, RN7SL789P, ENSG00000267245, FAAP24, WDR88, AC008738.7, CEBPA, AC008738.5, ENSG00000243864, ENSG00000266899, CEBPG,
RN7SL150P, RPS4XP21, AC010504.1, ENSG00000268751, AC020910.2, ZNF302, ENSG00000279329, ZNF181, AC020910.5, ENSG00000270281, ENSG00000269037, LINC00904, ENSG00000280106, AC020907.4, HPN, FXYD1, ENSG00000279619, FXYD7, FXYD5, FAM187B2P, AC002128.2, HAMP, CD22, U62631.1, FFAR3,
LINC01531, AC002511.2, DMKN, TMEM147, PMIS2, COX6B1, UPK1A, KMT2B, PROSER3, AC002398.1, TEX14BP, NPHS1, KIRREL2, ENSG00000267786, AF038458.2, TBCB, POLR2I, ENSG00000279504, ENSG00000267005, ZNF146, CTBP2P7, AC092295.1, ZNF260, AC074138.1, ZNF420,
AC010632.1, ZNF383, ZNF527, ZNF540, ZNF571, ENSG00000289748, ENSG00000267640, AC011479.2, DPF1, ENSG00000267748, RYR1, EIF3K, AC022144.1, HNRNPL, FBXO17, ENSG00000268510, IFNL3, ENSG00000213926, IFNL2, IFNL1, LRFN1, MIR4530, TIMM50, EID2, LGALS17A,
ENSG00000226025, AC005393.1, DYRK1B, ENSG00000275395, CCNP, AC118344.1, AKT2, PLD3, ENSG00000279759, RAB4B, ENSG00000171570, EGLN2, CYP2T1P, CYP2G1P, CYP2B6, CYP2T3P, DMAC2, ERICH4, ENSG00000280014, LOC112268252, ENSG00000269119, ATP1A3, ENSG00000285505, GRIK5, GSK3A,
ENSG00000279539, MIR8077, LIPE, ENSG00000238092, CEACAMP7, ENSG00000236932, CEACAMP9, CEACAMP10, ENSG00000236123, AC005392.3, PHLDB3, ZNF576, IRGQ, ZNF283, AC006213.4, ZNF225-AS1, ZNF225, CEACAM16, ENSG00000224916, APOC4, RELB, RNU6-611P, GEMIN7, PPP1R37, ENSG00000267348,
NKPD1, TRAPPC6A, BLOC1S3, ENSG00000242675, KLC3, ERCC2, PPP1R13L, EML2-AS1, EML2, MIR642A, MIR642B, QPCTL, SNRPD2, ENSG00000267395, ENSG00000268434, RSPH6A, FOXA3, NANOS2, PGLYRP1, ENSG00000268401, IGFL4, IGFL1, AC006262.3, RNU6-924P, ENSG00000269151,
PNMA8B, CALM3, DACT3, DACT3-AS1, SLC1A5, HNRNPMP2, ENSG00000269014, AP2S1, ARHGAP35, C5AR1, KPTN, ENSG00000268061, RN7SL322P, BICRA, NOP53, NOP53-AS1, PLA2G4C-AS1, ENSG00000280353, CARD8-AS1, ODAD1, SEC1P, MAMSTR, RNU6-317P, PLEKHA4, ENSG00000267099,
ENSG00000268669, CGB7, ENSG00000283251, AC008687.2, NTF4, RN7SL708P, HRC, ENSG00000269009, PTH2, GFY, ENSG00000273189, SNORD35A, SNORD35B, COX6CP7, TSKS, LOC105372435, MED25, MIR4749, AC018766.1, LOC124904802, ENSG00000269179, ZNF473, IZUMO2, KCNC3, AC008655.2,
GPR32, SMIM47, AC010325.2, C19orf48P, SNORD88A, SNORD88B, TMEM277P, KLKP1, KLK9, ENSG00000269741, AC011473.2, KLK11, AC011473.1, KLK14, ENSG00000269681, LOC100133225, ENSG00000269253, NKG7, ENSG00000268711, AC020914.1, SIGLEC6, ENSG00000269130, ZNF175, ENSG00000269388, LINC01530,
RPL9P33, FPR1, FPR2, FPR3, ZNF615, MIR643, ENSG00000242255, ENSG00000123870, AC022150.2, ZNF611, ZNF600, ENSG00000283695, ZNF702P, ZNF415, VN1R2, TPM3P9, ZNF331, DPRX, ENSG00000268864, ENSG00000269842, MIR518F, MIR520B, MIR518B, MIR524, MIR518A1,
MIR518E, RNU6-980P, MIR522, MIR527, AC008753.2, PRKCG, MIR935, VSTM1, NDUFA3, OSCAR, PRPF31, TFPT, LILRB3, YME1L1P2, ENSG00000251431, LAIR1, ENSG00000288742, AC245884.1, AC245884.9, LENG9, CDC42EP5, ENSG00000213016, ENSG00000238094, ENSG00000237323, AC245128.3,
NLRP7, ENSG00000275012, ENSG00000267149, PPP1R12C, DNAAF3-AS1, PTPRH, AC010327.7, MIR6804, ENSG00000276570, MIR6803, BRSK1, ENSG00000267706, GARIN5B, MIR6805, SHISA7, ISOC2, ZNF628, ENSG00000269859, NAT14, SBK2, ZNF524, CCDC106, AC008735.1, AC010525.1, NLRP13

Transcription factor: TCF4 (transcription factor 4)
